# Cell-cell Junction Organization (GO:0045216)

Organism: Homo sapiens
Source: Enrichr library GO Biological Process 2026
Set type: genes annotated to a Gene Ontology biological process
Resource: http://www.geneontology.org/

Genes (73):
AJM1 AMOT CD177 CDH1 CDH10 CDH11 CDH12 CDH13 CDH15 CDH17 CDH18 CDH19 CDH2 CDH20 CDH22 CDH24 CDH26 CDH3 CDH4 CDH5 CDH6 CDH7 CDH8 CDH9 CDHR3
CLDN1 CLDN18 CLDN19 CLDN3 CLDN5 CLDN7 CRB3 CSF1R CSK CXADR DSG1 DSG2 DSP F2R F2RL1 FLCN FLOT1 FSCN1 GJA4 GJC1 KIRREL1 LIM2 LIMS1 LIMS2 MARVELD2
MARVELD3 MYADM NLGN2 NLGN4X OCLN PARD6A PARD6B PKHD1 PKP2 PKP3 PKP4 PRKCI PRTN3 SMAD3 TGFB1 TGFB2 TGFB3 TJP1 TJP2 TJP3 TLN1 TLN2 TRPV4
